Organism: Caenorhabditis elegans
Source: WormBase phenotype annotations

Genes whose perturbation gives this phenotype (8):
- ceh-51 (Homeobox protein ceh-51): (allele) WBPaper00034727
- unc-89 (Muscle M-line assembly protein unc-89): (allele) WBPaper00001709
- pxl-1 (Paxillin homolog 1): (RNAi) WBPaper00038481
- phm-2: (allele) WBPaper00001709
- phm-3: (allele) WBPaper00001709
- emb-4 (AAA_12 domain-containing protein;DNA2/NAM7 helicase-like C-terminal domain-containing protein;Intron-binding protein aquarius): (allele) WBPaper00034727
- imp-2 (Intramembrane protease 2): (RNAi) WBPaper00024460
- unc-82 (Protein kinase domain-containing protein): (allele) WB:WBVar00143842

Phenotype: pharyngeal muscle morphology variant
Any variations associated with the characteristic morphology of the pharyngeal muscle such as shape, birefringence etc compared to control.
Identifier: WBPhenotype:0001046
Parent terms: is a nonstriated muscle morphology variant
